# Skin - Sun Exposed (Lower Leg) Female 70-79

Organism: Homo sapiens
Source: Enrichr library GTEx Tissues V8 2023
Set type: genes expressed above or below average in a tissue or tissue sample
Resource: https://gtexportal.org/home/

Up-regulated or higher (100):
IL36RN, CCER2, SERPINB7, KRT10, LGALS7B, EREG, SLC52A1, LCE2A, PTGES, KLK5, SAPCD1, LIPM, IFFO2, SP5, SYT8, STARD5, CLEC2A, LCE2D, KPLCE, CTNNBIP1, SERPINA12, CARD18, XG, TMEM45A, IL18,
CDH3, TUFT1, LGALSL, IL36G, HOPX, ALOXE3, OR10V1, LCE1E, LCE1D, ASPRV1, KLRF2, CALML5, TMPRSS13, LCE1C, LCE1A, KRT14, KPRP, EDN2, NDRG1, KRT17, CHRNA9, SBSN, SLC10A6, SPRR2G, IGFL2,
AADACL2, CDSN, GSDMC, SDR9C7, DMKN, ARSF, RAB38, IL36B, METRNL, UNC93A, DLX5, NECTIN4, KLK7, POF1B, ATP6V1C2, LCE2C, LCE1F, GSDMA, ALOX12B, LCE6A, KRTDAP, CASP14, EGLN3, SERPINB8, RNF39,
LCE4A, CXADR, S100A7A, CXCL14, LCE1B, KRT23, MMP27, NIPAL4, XCR1, ELOVL4, SPRR2B, IDE, LCE5A, FLG, PSAPL1, SERPINB4, PLA2G4E, PGLYRP4, SDR16C5, LYPD5, XKRX, LCE2B, KRT2, CMA1, PLA2G3
